GO term: thioredoxin-disulfide reductase (NADPH) activity
Species: Xenopus laevis
Database: Gene Ontology annotations
Description: Catalysis of the reaction: thioredoxin-dithiol + NADP+ = thioredoxin-disulfide + H+ + NADPH.
Identifier: GO:0004791
Synonyms: NADPH:oxidized thioredoxin oxidoreductase activity; thioredoxin reductase (NADPH) activity; thioredoxin-disulfide reductase (NADP) activity
Parent terms: is a antioxidant activity; is a protein-disulfide reductase [NAD(P)H] activity
Aspect: molecular function
Evidence codes: IEA electronic annotation

Genes annotated directly: enables, IEA (5):
nxn.L, nxn.S, selenot.L, selenot.S, txnrd3.L
